# protein to membrane docking

Organism: Caenorhabditis elegans
Source: Gene Ontology annotations
Aspect: biological process
Evidence codes: IMP mutant phenotype

The initial attachment of a protein to a target membrane, mediated by a proteins protruding from the target membrane. Docking requires only that the proteins come close enough to interact and adhere.

Genes annotated directly (1):
- mks-5 (Protein fantom): involved in, IMP PMID:21422230

Identifier: GO:0022615
Synonyms: protein-membrane docking
Parent terms: is a membrane docking
